GO term: insulin binding
Species: Gallus gallus
Database: Gene Ontology annotations
Description: Binding to insulin, a polypeptide hormone produced by the islets of Langerhans of the pancreas in mammals, and by the homologous organs of other organisms.
Identifier: GO:0043559
Parent terms: is a protein binding; is a peptide hormone binding
Aspect: molecular function
Evidence codes: IEA electronic annotation

Genes annotated directly: enables, IEA (5):
- C2CD2L (C2CD2 like)
- IDE (insulin degrading enzyme)
- IGF1R (insulin like growth factor 1 receptor)
- INSR (insulin receptor)
- PIK3R1 (phosphoinositide-3-kinase regulatory subunit 1)
